Transcription factor: GLMP (glycosylated lysosomal membrane protein)
Species: Homo sapiens
Database: ChEA3, GTEx co-expression library
Content: the 300 genes whose expression follows the factor's most closely across GTEx samples

Co-expressed genes (300):
GLB1, TMEM179B, HFE, SUMF1, DNASE2, ERGIC1, CTSA, SGSH, NEU1, GBA1, HEXA, OS9, PRCP, NCSTN, FUCA2, DPYD, ZDHHC24, PGLS, GNS, SDF2, TOR1A, C14orf119, MANBA, NAGA, HEXB,
LTBR, MFSD1, TM9SF1, ABHD14B, ATP6V0E1, MR1, CYB561D2, TRIM38, SNX17, PSMD9, CKAP4, ORAI3, CNN2, MAN2B1, TMEM50A, TRADD, EDEM2, SPG21, HPS3, MINPP1, PARP4, SLFN12, PSMD5, DAB2, SLC35B2,
CHPF2, CORO1B, WASHC5, BAX, PIGB, MVB12A, MGAT1, TMEM138, IDH1, CLIC1, GPX1, ADPGK, LDAH, PTGER2, RAB8A, GMPR2, ARMCX6, CLN3, EVA1B, FAM111A-DT, YIPF3, TMEM218, ADAMTS2, MVP, C1RL,
TRAM1, C5orf15, TBC1D8B, CCDC71, TMEM115, ALG1, CTBS, PPIB, CHTF8, ZNF813, SPON2, CDK4, RPS6KL1, SUMF2, GPR108, HIF1A, NAGLU, LASP1, ERMAP, CARD6, RAB9A, TXNDC12, NOP10, CTSC, HS3ST3B1,
BRI3, EBPL, OSTC, EMP3, RNPEP, STAT6, LNCTAM34A, TMEM35B, PPP1R3F, DOK1, PELP1, RAB32, KDELR1, RNF135, C1GALT1C1, HPS6, OTUD6B-AS1, MIR4435-2HG, TARS3, CERS2, DNAJC18, ZC3HAV1, CLEC11A, MMP14, BLOC1S4,
PPCS, ERLIN1, GRN, FAHD2B, ALDH3B1, CREG1, AOX1, SCAPER, YIPF5, MGAT2, SSR2, SCPEP1, SLC39A1, AKTIP, SELENOF, IL10RB, RCN3, COPB1, RP2, RUFY1, C1QTNF6, KCNK2, CASP4, SH3BGRL3, DPP4,
TPP1, RPRD1A, PHF23, FXYD5, CIPC, MPDU1, SERF2, SWSAP1, ANXA5, VKORC1, CHST14, SELENOW, TRIM5, SLC35A2, SLC35F5, SMARCAL1, HPS1, ORMDL2, MAPRE3, COPB2, SEC11A, DCTD, SLC31A1, GALM, RBM43,
CTSD, FAAP24, NAP1L4, NECAP2, RFT1, OST4, CD68, ARPC5, SURF4, KDM4A, ZNF581, TMX1, RAB5C, PAFAH1B1, BTN2A3P, ZNF853, MPP2, RAB13, IKBIP, CTSZ, TNFRSF1A, HTR7P1, KIF1B, SOAT1, LMAN2,
CYTOR, GANAB, SUSD1, FAM32A, PDIA5, TICAM2, PRIM2, STK16, AGAP2-AS1, ERP44, FTL, RNASEL, CD276, MYL12B, PLSCR3, TIGD6, STEAP1, NUDT5, MARK1, EMILIN2, NABP1, PCOLCE, ALG12, H2AZ2, SLC2A10,
ARHGAP18, FCF1, EVI5L, NGRN, CMTM6, SLC30A6, CYP20A1, SLC25A24, GPX8, CSRNP2, TMEM187, VPS25, FADD, KYAT3, APOBEC3C, UMPS, FAS, LRRC57, SIK3, SIGMAR1, SYAP1, ADCY7, MTMR9, ANKRD13B, ARPC3,
ADAM9, XRN2, LEPROT, ZDHHC12, FAM114A1, TSPO, IGF2BP2, TRAM2, AP3B1, AP5Z1, RER1, PRRC1, SERINC5, ARPC1B, MPLKIP, TWIST2, CAMTA1, OPN3, ZDHHC7, USP47, COLGALT1, PSME1, ELF4, VPS26C, BIN3,
TSEN34, TRIM21, NUDCD3, ATG7, GHDC, CPEB3, TSPAN10, PRKCD, CCBE1, MME, FPGT, TRIQK, PPP4C, IPO13, NEURL4, RUNX2, CD14, TEN1, FAM219A, VMAC, ARPC4, ARHGDIA, NADK, GPX7, ERP29
